GO term: trigeminal nerve structural organization
Species: Canis lupus familiaris
Database: Gene Ontology annotations
Description: The process that contributes to the act of creating the structural organization of the oculomotor nerve. This process pertains to the physical shaping of a rudimentary structure. The trigeminal nerve is composed of three large branches. They are the ophthalmic (V1, sensory), maxillary (V2, sensory) and mandibular (V3, motor and sensory) branches. The sensory ophthalmic branch travels through the superior orbital fissure and passes through the orbit to reach the skin of the forehead and top of the head. The maxillary nerve contains sensory branches that reach the pterygopalatine fossa via the inferior orbital fissure (face, cheek and upper teeth) and pterygopalatine canal (soft and hard palate, nasal cavity and pharynx). The motor part of the mandibular branch is distributed to the muscles of mastication, the mylohyoid muscle and the anterior belly of the digastric. The mandibular nerve also innervates the tensor veli palatini and tensor tympani muscles. The sensory part of the mandibular nerve is composed of branches that carry general sensory information from the mucous membranes of the mouth and cheek, anterior two-thirds of the tongue, lower teeth, skin of the lower jaw, side of the head and scalp and meninges of the anterior and middle cranial fossae.
Identifier: GO:0021637
Synonyms: trigeminal nerve structural organisation
Parent terms: is a cranial nerve structural organization; part of trigeminal nerve morphogenesis
Aspect: biological process
Evidence codes: IEA electronic annotation

Genes annotated directly (3):
- PLXNA3 (plexin A3): involved in, IEA
- PLXNA4 (plexin A4): involved in, IEA
- SEMA3F (semaphorin 3F): involved in, IEA
